PMC7920504 F4
Homo sapiens, Enrichr library PFOCR Pathways 2023

Study: PMC7920504
Set type: genes read from a pathway figure of a published paper
Resource: https://pfocr.wikipathways.org/

Genes (20):
- JUN (Jun proto-oncogene, AP-1 transcription factor subunit)
- RIN3 (Ras and Rab interactor 3)
- TGFA (transforming growth factor alpha)
- CRK (CRK proto-oncogene, adaptor protein)
- GRB2 (growth factor receptor bound protein 2)
- NRG2 (neuregulin 2)
- BAD (BCL2 associated agonist of cell death)
- NRG3 (neuregulin 3)
- ERBB4 (erb-b2 receptor tyrosine kinase 4)
- MTOR (mechanistic target of rapamycin kinase)
- NRG1 (neuregulin 1)
- SHE (Src homology 2 domain containing E)
- ERBB2 (erb-b2 receptor tyrosine kinase 2)
- BTC (betacellulin)
- AR (androgen receptor)
- HBEGF (heparin binding EGF like growth factor)
- MYC (MYC proto-oncogene, bHLH transcription factor)
- EGF (epidermal growth factor)
- ERBB3 (erb-b2 receptor tyrosine kinase 3)
- NRG4 (neuregulin 4)
